Bone_marrow_stem_cell
Homo sapiens, Enrichr library Jensen TISSUES

Set type: genes or proteins expressed in a tissue or cell type
Resource: http://tissues.jensenlab.org/

Genes (13):
- BGLAP (bone gamma-carboxyglutamate protein)
- BMP2 (bone morphogenetic protein 2)
- CD34 (CD34 molecule)
- CSF3 (colony stimulating factor 3)
- CXCL12 (C-X-C motif chemokine ligand 12)
- CXCR4 (C-X-C motif chemokine receptor 4)
- KITLG (KIT ligand)
- POU5F1 (POU class 5 homeobox 1)
- PROM1 (prominin 1)
- PTPRC (protein tyrosine phosphatase receptor type C)
- RUNX2 (RUNX family transcription factor 2)
- THY1 (Thy-1 cell surface antigen)
- VEGFA (vascular endothelial growth factor A)
